# Autoimmune Uveitis

Organism: Homo sapiens
Source: Harmonizome dataset DisGeNET Gene-Disease Associations
Set type: disease
Association: gene-disease associations curated from genetic association studies
Measurement: genetic association by data aggregation from genome-wide association and other genetic association studies

Genes (29):
- IL27 (interleukin 27)
- CD28 (CD28 molecule)
- POMC (proopiomelanocortin)
- FMNL1 (formin like 1)
- FOXP3 (forkhead box P3)
- SERPINF1 (serpin family F member 1)
- TBX21 (T-box transcription factor 21)
- MC5R (melanocortin 5 receptor)
- AHR (aryl hydrocarbon receptor)
- ADA (adenosine deaminase)
- RBP3 (retinol binding protein 3)
- STAT6 (signal transducer and activator of transcription 6)
- CAPN5 (calpain 5)
- STAT3 (signal transducer and activator of transcription 3)
- NLRP3 (NLR family pyrin domain containing 3)
- IFNA1 (interferon alpha 1)
- SOCS1 (suppressor of cytokine signaling 1)
- IL2 (interleukin 2)
- IDO1 (indoleamine 2,3-dioxygenase 1)
- IFNG (interferon gamma)
- IL10 (interleukin 10)
- TRIB2 (tribbles pseudokinase 2)
- SGSM3 (small G protein signaling modulator 3)
- IFNA13 (interferon alpha 13)
- ARG1 (arginase 1)
- IL17A (interleukin 17A)
- CXCL12 (C-X-C motif chemokine ligand 12)
- CD83 (CD83 molecule)
- IL6 (interleukin 6)

Link: https://www.disgenet.org/browser/0/1/0/C3888523
